# Hdgfl3

Organism: Mus musculus
Source: miEAA, miRTarBase mature

microRNAs (3):
mmu-miR-101a-3p mmu-miR-101b-3p mmu-miR-144-3p
